Organism: Homo sapiens
Source: Enrichr library UK Biobank GWAS v1
Set type: genes mapped to variants associated with a trait
Resource: https://www.ukbiobank.ac.uk/tag/gwas/

Genes (470):
ABCB10, ABCC5, ABHD14A, ACKR2, ACSL6, ACSM1, ACTRT3, ACVR1C, ADAD1, ADAMTS4, ADD3, ADRB2, AFF4, AGR3, AKAP13, ALOX15, ALPK2, ANAPC1, ANKRD33B, ANKRD36, ANKRD36C, ANKS1A, ANO1, ANP32B, APBB1IP,
ARHGAP15, ARHGAP26, ARHGAP45, ARID5A, ARIH2, ARIH2OS, ASB2, ATG14, ATM, ATP2A2, ATP6V1G3, ATP9A, ATR, AUH, BACH2, BATF, BAX, BAZ1A, BCL2, BCL2L11, BCL2L13, BCL3, BDNF, BEND3, BLTP1,
BNC2, BPTF, BRD3, BRD7, BTG1, C12orf76, C1S, C3orf80, CACNA1H, CALML4, CARD11, CARINH, CARMIL1, CASR, CBFB, CCBE1, CCDC157, CCL24, CCM2, CCND2, CCR3, CD164, CD200, CD200R1, CD226,
CD247, CD28, CD300LG, CD33, CD5, CD52, CDC16, CDC25A, CDC42SE2, CDC7, CDH3, CDK6, CDKN2A, CEACAM8, CEBPD, CEBPE, CGA, CHD1, CHD7, CHP2, CHRNA6, CHSY3, CHURC1-FNTB, CLC, CLEC16A,
CLPTM1L, CMIP, COG6, COLEC10, COPG1, CPA3, CPS1, CRHR1, CRTC3, CTCF, CTDSPL2, CUL2, CUX1, CXCL12, CXCR4, D2HGDH, DAG1, DCAF4, DDC, DEDD2, DLEU1, DNAH10, DNAJC5B, DOCK3, DUSP2,
DUSP22, DYRK1A, EFEMP2, EIF4E3, EIF5, ELAC1, ELMO1, ELOB, EMSY, ENSA, EOMES, ETS1, EXO1, EXOC2, EXOC3L2, FADS1, FADS2, FAM110D, FAM178B, FAM182B, FAM193A, FAM43A, FAP, FAS, FASLG,
FBXW7, FKBP5, FLNA, FLOT1, FNIP1, FOXA3, FOXO1, FPR3, FRAT2, FRG1BP, FSTL4, GAGE1, GATA1, GATA3, GFI1B, GGCX, GGT5, GINS1, GKAP1, GLB1, GPR183, GPX4, GRIK5, GSDMC, GSTZ1,
H2AC15, H2BC11, H2BC13, H2BC5, H4C8, HBS1L, HDLBP, HECTD4, HGSNAT, HHEX, HINT1, HIVEP3, HLA-A, HLA-B, HLA-DPB1, HLA-DQA1, HLX, HMGB1, ICOSLG, ID2, IER3, IFI6, IFITM2, IFT81, IKZF1,
IKZF2, IKZF3, IKZF4, IL17RA, IL18R1, IL21, IL2RA, IL2RB, IL33, IL33R, IL4R, IL5RA, IL6, IL7R, IL9, INPP5D, IP6K3, IRAK2, IRF5, IRF8, ITGA4, ITGB8, ITK, ITPKA, ITPKB,
JAG1, JAK1, JAK2, JUND, KANSL1, KAT8, KCNJ2, KCNJ8, KDM4C, KDM6B, KIT, KLF2, KLF3, KLRG1, KPNA2, LAPTM5, LARP4B, LCP2, LEMD2, LGALS3, LINC01550, LINC01565, LINC01619, LINC02912, LMAN2,
LMAN2L, LMO4, LPAR1, LPP, LRRC37A2, LTBR, MAF, MAP4K4, MARK4, MC4R, MCM4, MIIP, MINAR2, MKRN1, MPHOSPH9, MSI2, MTF2, MTHFS, MYL2, MYNN, N4BP1, NAGK, NAP1L4, NCF4, NCK2,
NDFIP1, NFATC3, NFE2, NFIL3, NFKB1, NFKBIA, NLRC5, NOA1, NOTCH1, NOTCH2, NRAP, NRIP1, NSF, NUP205, OLIG1, OPN1MW2, OR12D2, OR9G4, ORC4, OSBPL7, OTULINL, P2RY14, PAPLN, PATZ1, PBX4,
PDE8B, PHC1, PHF5A, PHKG2, PIGX, PIK3CD, PLB1, PLCL2, POM121L2, POT1, POU2AF1, PPARA, PPARG, PRG3, PRSS33, PRTFDC1, PSMA6, PSMB7, PTEN, PTPN1, PTPRC, PTPRJ, PTTG1, QTGAL, RAB5B,
RABEP1, RAI1, RAP1GAP2, RAPSN, RASA2, RASGRP1, RBM15B, RBM5, RBX1, RCOR1, RDH16, RERE, RESF1, REST, RFT1, RFX6, RGS14, RHBDF2, RHOD, RIC1, RIN3, RMDN2, RNF144A, RNF185, RORA,
RPH3A, RPN1, RPS26, RPUSD4, RRBP1, RUNX1, RUNX2, RUNX3, S1PR1, S1PR4, SALL1, SATB1, SBNO1, SCD5, SEC61A1, SEMA3G, SESN2, SFMBT1, SGK1, SH2B3, SHARPIN, SIK3, SLAMF1, SLC12A2, SLC25A17,
SLC7A10, SLC7A11, SLFN12L, SMAD3, SMAD7, SMARCE1, SMIM30, SMTNL2, SMURF1, SOST, SP140, SPATA31F1, SPIDR, SPPL2C, SPPL3, SPRED2, ST20-AS1, ST3GAL6, STAT1, STAT5B, STAT6, STK17B, STXBP6, SYMPK, SZT2,
TAL1, TBC1D10A, TBX21, TBX6, TCF7, TEF, TET3, THOC2, TIMM29, TIMP4, TLE3, TMEM131, TMEM182, TMEM232, TMEM235, TMEM258, TNFAIP3, TNFRSF10C, TNFRSF11B, TNFRSF14, TNFRSF1A, TNFSF11, TNFSF4, TNFSF8, TNIP1,
TNXB, TOX2, TP53BP1, TRAFD1, TRERF1, TRIM27, TRMT10C, TSLIG3C, TSLP, TSPAN32, TTC6, UACA, UBAC2, UBASH3A, UBE2F, UBE2V2, UNK, UQCC2, UQCC5, USP34, USP7, VAMP5, VEGFB, VSIG4, WAC,
WDFY4, WHR1, WWP2, XPO1, YWHAG, ZBTB12, ZC3HAV1, ZCCHC10, ZEB2, ZFP36L1, ZFP36L2, ZFP90, ZFPM1, ZNF184, ZNF322, ZNF365, ZNF398, ZNF514, ZNF568, ZSCAN31

Gene list: Eosinophill count 30150
